Cell type: Glial cell, Cerebellum
Species: Homo sapiens
Database: CellMarker 2.0
Cell Ontology: CL:0000125
Papers: Injury-induced ASCL1 expression orchestrates a transitory cell state required for repair of the neonatal cerebellum. Science advances 2021 (PMID 34878841)
Tissue: Cerebellum
Condition: normal

Marker genes (1):
- ACSL1 (acyl-CoA synthetase long chain family member 1): review (PMID 34878841)
